Organism: Saccharomyces cerevisiae S288C
Source: Gene Ontology annotations
Aspect: molecular function
Evidence codes: EXP inferred from experiment; IEA electronic annotation; RCA reviewed computational analysis

Genes annotated directly (2):
- YSR3 (sphinganine kinase YSR3): enables, EXP PMID:25345524; IEA; RCA (part of sphingolipid biosynthetic process; occurs in cytosol; has input water; has input sphinganine 1-phosphate(1-); has output hydrogenphosphate)
- LCB3 (sphinganine kinase LCB3): enables, EXP PMID:25345524; EXP PMID:9353337; IEA; RCA (part of sphingolipid biosynthetic process; occurs in cytosol; has input water; has input sphinganine 1-phosphate(1-); has output hydrogenphosphate)

GO term: dihydrosphingosine-1-phosphate phosphatase activity
Catalysis of the reaction: dihydrosphingosine 1-phosphate + H2O = dihydrosphingosine + phosphate.
Identifier: GO:0070780
Synonyms: dihydrosphingosine-1-phosphate phosphohydrolase activity; sphinganine-1-phosphate phosphatase activity
Parent terms: is a phosphatase activity
